# Su(var)205 (Suppressor of variegation 205)

Organism: Drosophila melanogaster
Source: TransmiR v3, ChIP-seq

Level 1: binding at a predicted promoter (68):
dme-mir-2498, dme-mir-210, dme-mir-iab-8, dme-mir-9378, dme-mir-4967, dme-mir-2c, dme-mir-969, dme-mir-4942, dme-mir-317, dme-mir-998, dme-mir-14, dme-mir-4913, dme-mir-2489, dme-mir-2490, dme-mir-9384, dme-mir-2493, dme-mir-7, dme-mir-4955, dme-mir-13b-1, dme-mir-310, dme-mir-9371, dme-mir-983-2, dme-mir-4964, dme-mir-10, dme-mir-9b,
dme-mir-4978, dme-mir-9374, dme-mir-278, dme-mir-312, dme-mir-4956, dme-mir-313, dme-mir-983-1, dme-mir-307a, dme-mir-2b-2, dme-mir-10404, dme-mir-4949, dme-mir-4985, dme-mir-9370, dme-mir-79, dme-mir-306, dme-mir-1013, dme-mir-4972, dme-mir-33, dme-mir-2a-2, dme-mir-4945, dme-mir-13a, dme-mir-263a, dme-mir-991, dme-mir-34, dme-mir-11,
dme-mir-4943, dme-mir-4958, dme-mir-311, dme-mir-992, dme-mir-4974, dme-mir-4954, dme-mir-984, dme-mir-9380, dme-mir-4968, dme-mir-277, dme-mir-987, dme-mir-4962, dme-mir-9c, dme-mir-2a-1, dme-mir-967, dme-bantam, dme-mir-965, dme-mir-190
